Factor: FOXN3 (forkhead box N3)
Organism: Homo sapiens
Source: GTRD 20.06
Method: at least one ChIP-seq meta-cluster of the factor in the promoter, -1000 to +100 bp from the transcription start site

Bound genes (1696):
HECTD1, DLX4, AC005954.2, PHOSPHO2, ADI1, PARD3B, ZNF839, PARD6B, MYO15B, MIDN, CHMP1A, KANSL1L, ATXN7L1, SYNPO2, ENSG00000283657, AP1S3, BTBD3, ENSG00000215878, LINC00114, ZNF414, ACVR2A, ENSG00000260005, ENDOV, TP53INP2, RTL10,
AC110769.1, DNAJA2-DT, PPP1R16A, SOCS1, PDGFB, GNAO1-DT, SUPT20H, ATP9A, BAD, SLC17A9, SAXO2, TAP2, SPACA9, AL161669.3, LOC105371129, RPL23, PECAM1, PNMT, SEH1L, MATN4, ACE, PLCL1, LOC105378933, LRRC45, ENSG00000280163,
AC113189.1, GDF5, PKP4, ZC3H18, ADCY4, TGIF2, BATF3, MIR7854, SHQ1, MTF2, PLEKHM3, NFATC4, SNORA71D, FOSB, TLK1, ENSG00000256925, AC069280.1, EIF2AK3-DT, SRP14P3, CST8, EZH1, ENSG00000268364, ENSG00000251186, FAT1, HSPA1B,
RNF157-AS1, FAM234A, PCIF1, SNHG10, DGKD, MIR3132, PITPNM3, NUP153, DNAJC16, TMEM14B, ENSG00000267477, GGT1, TMEM232, ZNF19, RPL13, EGLN3, NRP1, SCO1, AC007216.2, PRKCA, ENSG00000225813, WDPCP, PRKD1, SPATA17, KANSL1-AS1,
MAST4, CDC37, ENSG00000251569, MARCHF10, MRPL30, PHETA2, LRRC27, ZPBP2, MIR4690, RHBDF2, NDUFAF6, AC018553.2, LIME1, ENSG00000273341, HLF, LRRC46, GFOD1, ENSG00000283635, C1orf159, LRP10, PLLP, C2orf92, ENSG00000227589, GEMIN2, EIF1,
STK11IP, THAP4, RCAN2, CCDC30, ENSG00000261071, DAB1, NECAB3, SH2D6, PRKRA, CENPX, CFAP54, OTUD7A, CAPS2, LIPT1, MARCHF10-DT, ENSG00000250600, AGXT, C6orf136, LLGL2, BAIAP2, ENSG00000248015, SNHG16, ENSG00000271784, PRMT5-DT, CCND3,
DLGAP4-AS1, DNAAF4-CCPG1, CKAP2L, PLEKHG4, USP2-AS1, PRR29, PRSS12, SNURF, EHHADH, NRSN2, QTRT2, CIMAP3, ENSG00000236255, TARID, CCDC39-AS1, MIR1-1HG, ENSG00000271855, PAXBP1, TMEM225B, HELZ, DNTTIP1, SCRIB, ENSG00000234663, LYRM4, MAFTRR,
SNAI3-AS1, CARMIL3, MHENCR, DPM1, CNOT6, RPL23AP82, AC012358.3, CFAP53, PRKCD, MIR6081, CCM2L, CLBA1, TTYH2, NRL, KIFC3, STMP1, PKIG, CEP131, FRMD3-AS1, CFAP58, C6orf120, PPM1G, FAM161A, RPN2, MIR1302-3,
IFT140, BLTP3B-DT, PARD6A, RC3H2, GLS, AC015819.2, MIR933, TAT-AS1, POLR3F, DLL1, GPR85, LMCD1, AC007639.1, P3H4, SIRT5, ENSG00000260018, ANKRD42, C2orf72, UBE2C, SLC7A6, ASXL1, MIR4425, FBF1, LINC00639, DSTN,
TRAPPC6A, GPR35, NUP62CL, SLC1A4, ERCC1, DHRS4-AS1, ENSG00000255236, DPY19L1, TAF4, CBFA2T2, CACNG6, SNORD1C, MRGBP, BMP7, WHRN, PIGU, KCNAB2, CCDC121, SEC23A, LOC124904863, AC127496.2, MRPL40, MPC1, PKP2, XPO1,
ENSG00000266824, CDC25B, GLRX5, TRMT11, TTLL10, SEMA4F, CNGA4, SDC1, DHX32, ALG1L10P, DPP7, EVA1C, NEIL1, ATF7IP2, AC027801.1, MFF-DT, LOC105369167, RAB11FIP2, PGM1, ENSG00000261029, AC073133.1, ARHGDIA, ENSG00000259522, ZNF460-AS1, TSPY26P,
MGAT4A, KIF6, RING1, SYNGAP1, ZNF23, ENSG00000213232, OSCP1, AIG1, POLE4, HPS1, ENSG00000197912, MSL1, USP36, AC005779.2, TMEM107, RSPH14, KCNQ1OT1, RBM23, PGM5P2, FBXO41, WNT3, MOK, ZC3H6, GGCTP1, AL133346.1,
AC007679.1, MIR3678, REM1, RNPEPL1, THBS3, CKLF, PIGFP3, CHD2, TLE3, AC096649.1, FAM174A, CDT1, SARDH, EXD3, DYNC1I2, CREB1, AC022007.1, PITRM1, CFAP69, SLC60A2, LOC101927609, ENSG00000283321, LRBA, USP24, CLK3,
TRIB2, HACD2, CAMTA2, HSPA4L, ENSG00000247324, CNTD1, DCP1B, PSMF1, FAM120B, PPP1R7, GSTP1, SPRED2, RPL35A, HELZ2, PER2, AL513211.1, LTA, ARIH2, FARS2, PTPRN, EPB41L1, DTX2, TMEM131, GNAO1, GRB2,
AL731577.2, PLEKHH2, CIRBP, LAMA5, MIR221, ENSG00000270433, PREX1, TULP2, EYA2, ENSG00000228201, UQCC6, Z94721.1, CDR2-DT, CFAP99, HMGN3, IQSEC3P3, GPR137, CEP43, MIR4466, KPNA1, DNAAF1, DCBLD1, ANXA2R, BTRC, MYBL2,
MCRIP1, TOP1, SLC16A14, UBXN11, NOL7, RTN4IP1, MRPS2, SLC5A6, HES4, CIMIP6, MID1IP1, NUP85, MYCBP, SPAG16, CFAP206, TMC6, DUS1L, SF3A1, AC009955.2, RTF2, PPP1R42, NMUR1, SLC35F3, RNA5SP528, PRMT5,
AC006449.2, IL18R1, AP001267.1, NOP56, ENSG00000229539, PTPN4, AP000936.1, RPL37P19, ENTPD6, INO80E, C2orf15, NUDT22, PPHLN1, FLT3, ENSG00000278952, IFI35, TAF4B, SLC7A8, LINC01964, AKAP1, AL139420.2, KIF23, ENSG00000262879, MFSD2B, IL5,
ENSG00000198788, SPESP1, ASTE1, CUL7, ENO3, RAB37, ENSG00000252211, TCP1, DDX19B, CACNB4, R3HDM4, AC008056.1, CFAP221, ENSG00000250243, PJVK, SKIDA1, FAM110A, ENSG00000269153, UBXN2B, MATCAP1, ACTR6, DIPK1A, CRYBB2, TTC16, PRDM5,
MYH9, CEP250, JAG2, IL4R, CCNO-DT, LNC-LBCS, ROPN1L, ZMYM3, KRT23, ATP7B, AC004160.1, RUNDC1, RAB40C, ABI2, PTRH1, ATP6V1C2, GSPT1, AGBL5, FANK1, ENSG00000280148, ENSG00000279877, ENSG00000225264, AC009686.2, CYP26B1, RSPH1,
CCDC191, ADGRG1, ING1, FUCA2, MIR219A1, MIR3188, GALNS, DIDO1, SPAG4, PCMTD2, SEPTIN10, SNORA50C, ENSG00000255551, AC008735.1, FTCDNL1, BBS5, PYGB, TTC12-DT, TMEM234, DNAAF19, ENSG00000230558, ZNF22-AS1, RPS3AP1, TTLL6, MCF2L2,
TOP2B, CCDC40, TMEM177, TIMM21, AC254629.1, MAP3K14, TRPT1, USP34, AMFR, B3GNT7, SSB, SOWAHC, TMEM101, THOP1, CRYM, FAAP100, PLCD3, TYR, DPY19L2, MRPL18, SNORA21, DZANK1, EXOC3L4, ATXN2L, FBRS,
SMYD5, MTX1, HEXD, NUDCD2, ZNF382, HLA-DMA, AC013726.1, DNAH10, P4HB, IFT74, HSPB6, ENSG00000268230, DDX3X, PPP1R16B, AL021578.1, KANSL1, ENSG00000259784, AC025766.1, BRD2, PCBP1-AS1, AAMP, C16orf46, ENSG00000255136, SNHG11, POLR1HASP,
AC115619.1, NEURL3, KCNJ1, MIR541, ENPP4, NKAIN2, EIF3I, CCDC148, PHLDB1, FAM90A1, RNU6-921P, RTKN, AC104662.2, FAM174A-DT, ENSG00000260657, MED23, LMLN, KRTAP9-6, AL590438.1, ADA, CEACAM1, DNAH7, CEP120, CKLF-CMTM1, RNF111,
GPRC5B, CFAP184, FHAD1, AL450344.1, NEK11, KLF4, PKDCC, SEZ6L2, LOC100505942, TSNAXIP1, FOXF2, MIR6810, ACTR3C, PHKA2, DNAH3, ACTR2, C20orf96, JUND, DYNLRB1, ERG28, AL121944.1, ZGPAT, DPY19L2P3, CCDC102A, SLC9A5,
TRAPPC2L, NEDD8, WDR27, AAAS, MIR149, LOC122526780, SPAST, RNU4-61P, HIRA, AL353658.2, AC007405.2, HOXB6, CPNE5, ENSG00000273155, AP003064.1, USP6NL, MROH8, SIGMAR1, AL121906.1, PLB1, CCNO, LINC00426, ENSG00000261813, MIPEP, NCOA5,
ANKRD36, CXADR, VAX2, USP30, SNX3, ISG15, PSMD10, LGALS3BP, COPS7B, VEGFB, CNOT8, NFE2L1, ENSG00000226976, ENSG00000258474, SPCS1, SPRED1, PFN1, ZNF316, MIR4470, ENSG00000259738, TMEM40, PTPN12, CFAP263, NT5C, CCS,
UBN2, AC015977.2, FBXL13, FBLN7, ENSG00000273154, ENSG00000278106, GPD2, HSP90AB1, ENSG00000267395, AC106886.3, PARAIL, NT5DC1, CABIN1, NR2F1, NRSN2-AS1, ARFGAP1, GRINA, ENSG00000272407, NPAS2, ANKRD42-DT, SLF1, ENSG00000236773, SACK1H, SIX5, ENSG00000213160,
FKBP10, FGF11, COL6A1, SEC23A-AS1, CHMP3, U2AF2, ADAM17, RIIAD1, ZNF653, FHOD1, STK32C, DCTN1, DNAJA2, OGFOD3, ENSG00000281311, RNASE4, DYNLL2-DT, ARHGAP5, RCOR3, ROCK2, MCEE, EFL1, ORC6, MUL1, TOMM7,
ENSG00000271727, KATNIP, CXXC1, TTC7A, PIK3R1, RAB40B, GLT8D1, H2AC15, CEP97, TMEM67, ZNF544, GSTA4, FAM230E, B3GNT2, OPTN, CASC3, DENND6B, NAPB, SOX12, ENSG00000196096, PRKD3, PRC1, ITGA3, TBC1D8-AS1, SOX9-AS1,
ENSG00000223725, TRUB2, NTSR1, PGPEP1, CYKILR, PPP3R1, TTLL4, IFT56, ZC3H12D, JSRP1, NDRG3, LINC02572, TCFL5, AANAT, PASK, ATP5PDP1, AL136295.2, SGCA, IQANK1, SEC31B, CRIM1-DT, DNAJC25-GNG10, ENSG00000204670, KIAA1671, NFU1,
GPRC5C, SPEF1, U2SURP, MDH1, AC120024.1, RGS17, ENSG00000239523, ZNF490, RABL2B, FAT3, SALL2, ALS2, MICA, FNDC11, ENSG00000272524, DNAAF5, C20orf144, GJC1, AC027449.1, PTGES3L, MLLT10, HSBP1, YWHAE, RAVER2, DLGAP4,
DOCK6, ENSG00000233509, UBE2O, MVD, TTC4, FGL1, HYMAI, ODF2, MUC6, TDRD3, FBXW9, MAP3K13, GSTZ1, AP003068.1, KDM8, PDHX, RFC5, JAGN1, NELFA, MT-TP, KIAA0825, ENSG00000173366, SLC2A4RG, RNU1-54P, EXOSC6,
ITPRIPL2, PAQR9, AGRP, ENSG00000246448, FAM174C, ZNF367, SLC60A2-DT, TCTN1, AC013391.3, FOXG1, SPPL2A, RCAN2-DT, CFAP144, FAM151B, AL109954.2, NPAS3, PRKAR1A, LOC101929657, C16orf95-DT, MRC2, EARS2, ZNF862, ATP5ME, ENSG00000270604, ATIC,
TMEM74B, LNPK, MLF1, WDCP, LNPEP, RBM15-AS1, ZNF503-AS2, FAM230C, CDK5, ADNP, DNAAF6, MIPEPP3, DCAF13, LOC101927793, ENSG00000274269, KATNAL1, ENSG00000174403, USP40, ZFYVE28, SIK3, BOLA3-DT, ENSG00000260923, CFLAR, ZFP64, CASC2,
PANX1, RPL23AP7, AC016257.1, LINC00708, GMDS-DT, CCT7, NUBPL, TTLL1, AC018653.1, RBM33-DT, ENSG00000259171, TGM1, TMEM198, TCP11, SLC2A10, SMG1P3, PEX11A, PHF3, PEX12, RANBP2, CXCL6, KDM3A, FKBPL, C2orf68, WASHC3,
TMBIM1, ENSG00000283695, RGS22, ENSG00000273106, AL034428.1, PSMC3IP, ENSG00000259053, VAPA, ATG16L1, SPECC1-DT, ENSG00000259529, RRAS2, TRDMT1, PTP4A1, TRIM15, PLAGL1, ZDHHC7, HGS, CFAP58-DT, PCTP, LINC01153, ENSG00000233806, CCDC91, USP2, MIR339,
ZNF529, AC015802.4, PYCARD, ENSG00000248334, ZBBX, HID1, RBM39, GMNN, SHOC2, TNRC6A, MIR409, EFCAB10, NAA20, MRPL33, DICER1-AS1, CHGB, RAD23A, ENSG00000233691, PIEZO1, PAK1, ALMS1, ITSN2, EFHC1, LURAP1L, ENSG00000265743,
RBFOX3, ENSG00000235214, POTEH, LASP1, CASP9, FBXO44, EFTUD2, SAXO6, HOXD8, DIS3L2, ENSG00000257155, POMT2, IQCE, JUP, ENSG00000229666, TRIM65, ADGB, EEF1E1, FOSL2, ANKEF1, PKD1L2, LRP6, LTBP3, TBXT, TTLL9,
PTPN18, WTAP, ZNF487, PRORSD1P, KCNMB3, METTL5, IFT54, BBIP1, AC025262.1, ITGB4, MTLN, PDE6D, TRIM39, KCNIP4, FERMT1, CRNKL1, HM13, EBF4, ENSG00000229766, MKS1, AL034548.1, ATOH8, ENSG00000227212, CACNA1G, SPEG,
ENSG00000262352, APOB, LRRFIP1, ALPI, CCDC57, NEK10, C11orf97, SOX5, ELMOD2, CUL3, PTMA, ENSG00000245059, MIR6819, MAP4K4, YTHDF1, DDX54, AC017083.1, INTS12, CBX1, PRUNE2, PRKD3-DT, CACNB1, AC142472.1, ENSG00000273812, HEXIM1,
IPO4, CDH24, TM7SF2, SGK1, NELFCD, ENSG00000218617, EEF1A2, FOXN3, ABHD12, GMPR2, ENSG00000283515, YPEL5, HSPA12B, CFAP210, ENSG00000217067, COL9A3, STX8, MON2, KIAA0753, CREBL2, SNRPN, TK2, SPATA33, SEPTIN9, TXNDC17,
HENMT1, PANK2, PAQR9-AS1, LINC00658, CFAP126, GRHL1, SYCP2, MPHOSPH10, AUTS2, BLOC1S3, ACTRT3, ENSG00000254027, ENSG00000259060, SNRPF-DT, PRCD, ZNF430, E2F4, LITAF, SNRPB2, RAB5C, ENSG00000236888, MEIG1, TUBD1, MIR4730, LOC729532,
NOTUM, NDE1, RPP38, ENSG00000274259, RNA5SP452, GPN1, LRFN5, TRAV28, DDX11L17, H4C1, WBP1, HNRNPUL1, MIR4664, DNAL1, WFDC3, SPMIP8, ENSG00000279584, AC139149.1, MIR449C, ZNF747-DT, PUM2, AGBL2, SMARCD2, ENSG00000260411, DTNB,
ACTR3, CCDC157, FOXA2, MBTPS1, TFAP2C, SHOX2, PXDN, RBM12B, HSDL1, DNPEP, ATP6V0C, AQR, SUPT5H, TSGA10, ATP6V0A4, CEP112, ENSG00000258655, MITD1, FHL2, NPHP1, NDRG2, CCNB2, IL34, SIM2, SLC4A2,
ANAPC7, STXBP6, SIRT3, AHI1-DT, IFT88, PCDHA5, SFT2D1, UQCC1, LRP5, ENSG00000267261, CEP41, MYADM, ENSG00000248925, SEC23B, AL645941.3, ENSG00000145075, GOLM2, CARS2, USP39, DPP8, KLHL18, AHI1, PPDPF, LOC100421294, RNASEL,
STK25, TBC1D8, STXBP4, DNAAF4, SAMD10, ATG9A, ACOX3, NRAV, COQ4, GGA2, SRMS, MIR208B, RNA5SP335, CNEP1R1, AC008808.2, ABCD3, SMPDL3A, GSAP, RRBP1, CDSN, FOLH1, SCN4A, PKD1P4, ZCCHC17, MAPK14,
RUBCNL, OAZ1, EIF6, P3H2, C14orf119, P3H2-AS1, ID1, ZSWIM3, HIRIP3, MECOM, HDAC4, AC004771.3, FLVCR2, FAM187A, QRSL1, ENSG00000214265, ZNF84, ATP6V0D1-DT, ZNF750, ZNF217, TTLL5, THBS4, AL121890.2, ADISSP, TPTE,
TASP1, AGPAT1, KAT14, CELA3B, DNAH9, RNF175, CARMIL2, LOC400622, ENSG00000231808, PCK2, AP003068.3, MORN2, SPATS2L, ARHGEF1, CHRAC1, TCEA2, ZNF721, GALT, CFAP43, TBC1D10B, HERPUD1, SRRM2, RNASE11, PPM1E, ATRAID,
TTC8, HMMR, PEX5, TENT4B, CD68, EMC3, CARHSP1, HLA-J, HPN, KCNB1, ETV7, ESYT2, SEMA4C, LINC02980, POLR1H, TFB2MP1, ENSG00000255507, MZF1, AC010997.3, BAHCC1, RBKS, SNX29, DYNLL2, LINC01229, RPTOR,
APIP, ENSG00000277809, SPATA20, ATP13A2, TOX3, RTEL1-TNFRSF6B, CYB561, JMJD1C, PRPSAP1, PSAP, AC004253.2, PDE6G, MLLT3, CPAMD8, PIK3R5, BFSP1, ITGB1BP1, PROM2, DNPEP-AS1, MBD3, ENSG00000230756, LOC124906195, KCNQ2, RSPH1-DT, SPECC1,
WASHC4, PSMB5, PTPRH, NUDT2, AL135905.1, ENSG00000261886, NRP2, EAPP, PAK5, ENSG00000259687, MYO1B, ENSG00000279613, PPP1R9B, KIF3C, ASPHD1, ENSG00000266036, SUFU, CEP126, C1QTNF1-AS1, PIGG, SIPA1L3, ACACB, CACNA1G-AS1, TBPL1, LBX1,
ZBTB9, SNORD104, LMTK1, WDR59, ANTKMT, ENSG00000151327, SNHG25, PRSS36, ERFE, MNS1, ECEL1P2, RALB, RUFY4, CDR2, AKAP1-DT, MIR193BHG, DYNC2I1, AC079447.1, ADCY3, B9D1, TMEM39B, BCL6B, LCAT, ANG, COL18A1-AS1,
TMBIM6, TYW5, SPEF2, TRBV7-3, LZTS3, LINC01191, CDH13-AS2, ARB2A, TIMP2, SLC11A1, RNF139, CAP2, ARMC5, BOK, ARMC10, GPATCH2, RALGAPA1, MFF, ENSG00000270705, MGME1, SOD2, ENSG00000231397, MROH2A, RAMP2-AS1, INO80B,
ZNF439, FAM151B-DT, SLC4A7, ADPRM, ENSG00000283529, NFATC3, AGBL5-AS1, ENSG00000198277, ANKRD40, JPT1, ORC2, PHF1, SPATA2, TRAV4, COG7, UBXN2A, FAM222A, SCLY, SCARNA13, GLI2, QRICH2, RN7SL652P, RNA5SP248, MUC3A, MAT2A,
FOXJ1, ESRP2, PGS1, LOC105370103, SRP54, PPP1R27, ENSG00000223768, MT2A, NEK4, MAN2C1, GZF1, SLC7A6OS, FBXO2, PYDC1, DCDC2, RRAGC-DT, PACRGL, CFAP96, TTF1, GTF3C1, LINC02521, EPN3, LPIN3, COX11, DCDC2C,
RBMS1, AC110769.2, PRRT2, XRN2, REC8, SAMD12, ENPP3, TRIM47, FBXO36, MPHOSPH6, ENSG00000259788, AMBRA1, ZDHHC1, ENSG00000200084, CHST10, COX4I2, CSNK2A1, SLC8A1, TRPC6, XRCC5, LIMS2, HSD17B1, HCG18, USP34-DT, OR2B8,
SCUBE3, SLC66A3, KIF23-AS1, FNBP1, GCC2-AS1, AL356441.1, RAMP1, RSPH9, PPP1R12A, WDR45B, NAV3, HS3ST1, METTL9, GNB1L, DCLK2, OGFR, ENSG00000229462, SNRNP40, AC009403.2, SYS1-DBNDD2, AL035701.1, ACD, NCR1, RBM24, NRBP1,
AOPEP, CHID1, SND1, ARL4A, GAD1, VPS25, KIAA1191P2, ARPC1A, ENSG00000228043, IL38, HNF4G, ORAI2, CRIM1, PAGR1, RAD50, ATP6V1G1P5, SRPRB, EXOC7, SP110, CPNE1, ENSG00000175170, CBFA2T3, POLG2, GGCX, AFG1L,
TGIF2-RAB5IF, MAIP1, MOCS3, SDHAF4, WARS1, HDAC4-AS1, AHSA2P, ENTPD7, TMEM219, ARHGAP40, KCTD2, ANKRD13D, SDHC, GON7, PIERCE1, SLC40A1, OXGR1, ZNF497, LAMC1, LRGUK, EPCIP-AS1, CLTB, WDR93, KIF17, DNAAF11,
GSN, AIRIM, SPTBN1, MTCL2, ZNHIT2, SMPD1, CFAP52, AC087289.2, TEKT3, TTC12, DRC3, EPAS1, KCNS1, ENSG00000259003, TLCD3B, PEPD, ENSG00000272162, Y_RNA, STT3B, RAET1L, ENSG00000225486, ANAPC1, BHLHE41, IFT74-AS1, TRAPPC12,
MT1JP, FBXO15, PRSS56, RASIP1, DRC5, TDP1, CDC20B, ALG11, HOXD9, SAMD14, DYRK3, TYW2, MLF1-DT, PARP10, C2orf42, FASN, MIR3939, TMC8, NFS1, FADS6, ENSG00000236217, SPATA4, ENSG00000264668, DRC9, ENSG00000274949,
AC005342.1, RIPOR3, ARID1B, IFT52, AL110292.1, THNSL2, C12orf76, HNRNPF, ENSG00000261263, MRPL10, C4orf17, BABAM2, LINC01833, ENSG00000225710, FRZB, STAT5B, CFAP65, AC083801.2, PTGES3L-AARSD1, LOC110467522, AL162311.3, TOM1L2, ENSG00000228372, HAAO, UAP1,
ROMO1, LRRC37A5P, PRADC1, RNU6-1059P, DVL1, WDR90, FAM86GP, FLII, DYRK3-AS1, FLYWCH2, SNORC, AC016550.3, EMC9, ENSG00000227036, ENSG00000157306, HCG25, PDXDC1, POLD3, MIR3972, SIDT2, PDE4A, CDCA8, CHPF, RNU6-7, PTPRA,
FHIP1B, CYBRD1, MGC16275, SEPSECS, AC243829.1, RNF213-AS1, RABL2A, GTF2E2, ENSG00000231294, MIR6784, IL20RA, ENSG00000253047, UTRN, AC012358.1, NLN, SPTAN1, VPS16, COA3, NAGPA, LINC01087, CDH11, TRIP12, ENSG00000257489, ENSG00000281331, TNRC6C,
ARMC3, RIPK2, REXO1, ADGB-DT, IQCK, EFCAB12, RANBP10, FZD5, EFCAB11, SANBR, ADAM23, ATG4B, ENSG00000215448, STRBP, BCL2L1, ANP32A, LRRC43, ACOXL, DYNLL1, SLC43A2, BCAS1, SIN3A, ENSG00000273734, POGK, EIF2B4,
Z98752.4, RN7SKP152, DNAJC25, ARHGEF40, ENSG00000181222, CCND3P1, DHX57, PDCD6, BRCA1, TP53TG3GP, ZNF396, ITGB3BP, KNOP1, UBR7, RABGGTA, PET117, NDRG4, TCF21, WDR25, CFAP44, TBC1D16, SORD, RBM12B-DT, LOC124904441, PSME1,
WBP2, SNRPF, ARFGEF2, ALKBH8, TMEM14B-DT, MLLT6, CD22, ZNF460, B3GALT4, AC022167.2, SPHK1, ZNF266, CFAP61, ADAD2, RAMP2, INTU, ACSF3, KIF9, DYNC2H1, EIPR1, SMG1P1, ARL4C, HAPSTR1, ZFAND2B, ENSG00000223657,
SLC4A11, ENSG00000281501, LIMD2, UCHL1-DT, TOR2A, ARMCX2, SLC67A2, ZCRB1, ARMC2, FAM217B, PPP4R4, C2CD4A, MUCL3, ENSG00000277311, ENSG00000225521, ENSG00000244171, OBSL1, MRPS27, ALG1, ZNF324, TADA2B
